# POU3F1 (POU class 3 homeobox 1)

Organism: Homo sapiens
Source: TFLink, small- and large-scale evidence

Targets (5):
AVP, GNRH1, HMGB1, IFNAR1, OXT
